outer acrosomal membrane
Sus scrofa, Gene Ontology annotations

The acrosomal membrane region that underlies the plasma membrane of the sperm. This membrane fuses with the sperm plasma membrane as part of the acrosome reaction.

Identifier: GO:0002081
Parent terms: is a cytoplasmic vesicle membrane; part of acrosomal membrane
Aspect: cellular component
Evidence codes: IBA biological aspect of ancestor; IEA electronic annotation

Genes annotated directly (2):
- F1SP87: is active in, IBA
- TEKT3 (tektin 3): located in, IEA
